Organism: Macaca mulatta
Source: Gene Ontology annotations
Aspect: molecular function
Evidence codes: IEA electronic annotation

Genes annotated directly (1):
- SIRT2 (sirtuin 2): enables, IEA

Further genes annotated to more specific terms (6):
SIRT1 SIRT3 SIRT4 SIRT5 SIRT6 SIRT7

GO term: NAD-dependent protein lysine deacylase activity
Catalysis of the reaction: N6-acyl-L-lysyl-[protein] + NAD+ + H2O = 2''-O-acyl-ADP-D-ribose + nicotinamide + L-lysyl-[protein].
Identifier: GO:0141218
Parent terms: is a acyltransferase activity, transferring groups other than amino-acyl groups; is a catalytic activity, acting on a protein; is a deacylase activity
Child terms with annotated genes: NAD-dependent protein lysine deacetylase activity (7); protein-succinyllysine desuccinylase activity (2); protein-glutaryllysine deglutarylase activity (2); NAD-dependent protein-lysine depropionylase activity (2)
